ERBB3
Homo sapiens, miEAA, miRTarBase mature

microRNAs (39):
hsa-miR-125a-5p, hsa-miR-125b-5p, hsa-miR-1276, hsa-miR-143-3p, hsa-miR-143-5p, hsa-miR-199a-5p, hsa-miR-205-5p, hsa-miR-2113, hsa-miR-219a-2-3p, hsa-miR-22-3p, hsa-miR-24-3p, hsa-miR-301a-5p, hsa-miR-323b-3p, hsa-miR-331-3p, hsa-miR-33a-3p, hsa-miR-3679-3p, hsa-miR-4311, hsa-miR-4328, hsa-miR-4446-5p, hsa-miR-4698, hsa-miR-4732-5p, hsa-miR-548e-5p, hsa-miR-5701, hsa-miR-583, hsa-miR-592,
hsa-miR-597-5p, hsa-miR-6507-5p, hsa-miR-6751-5p, hsa-miR-6752-5p, hsa-miR-6801-3p, hsa-miR-6803-5p, hsa-miR-6810-3p, hsa-miR-6826-3p, hsa-miR-6832-5p, hsa-miR-6835-5p, hsa-miR-6842-5p, hsa-miR-7109-3p, hsa-miR-7110-5p, hsa-miR-8063
